microRNA set: TOMM34
Species: Homo sapiens
Database: miEAA, miRTarBase mature

microRNAs (4):
- hsa-miR-124-3p
- hsa-miR-16-5p
- hsa-miR-155-5p
- hsa-miR-24-3p
